# ESR1 (estrogen receptor 1) (part 6 of 12)

Organism: Homo sapiens
Source: UniBind robust binding sites
Method: ChIP-seq peaks with a well-placed motif match, within 1000 bases of a transcription start site; from most of the collection's experiments

Genes with a site, most supported first, continued:
ENSG00000287663, CPSF2, NDUFB1, PRIMA1, LINC02299, ENSG00000289862, ENSG00000259374, AKT1, JAG2, AL928654.2, IGHD1-26, IGHD6-25, ENSG00000274835, ENSG00000276141, ENSG00000290399, NIPA2, ENSG00000248334, GOLGA8M, ENSG00000137843, KNL1, C15orf62, LOC105370791, PLA2G4B, TMEM87A, TMEM62,
CCNDBP1, LOC124903478, ENSG00000259595, SHF, AC090527.3, RNU6-90P, ONECUT1, LINC03065, ENSG00000289948, SLTM, PPIB, PDCD7, IGDCC3, MAP2K5-DT, EWSAT1, RCN2, LINGO1, ENSG00000259642, AC015871.4, TLNRD1, MEX3B, C15orf40, ENSG00000288850, PRC1, SPATA41,
ENSG00000279441, Z97653.1, AC009065.1, RNU1-125P, AC108134.2, TFAP4, SMIM22, MIR365A, MIR484, CEP20, ENSG00000283421, LINC02175, SBK1, ATXN2L, CORO1A, ENSG00000261416, ENSG00000288983, RNA5SP411, SIAH1, RPL34P29, OGFOD1, NUDT21, MT1X, ENSG00000259827, CPNE2,
CIAPIN1, COQ9, RNU6-20P, CIAO2B, CES2, ELMO3, FHOD1, UTP4, CHTF8, DERPC, PDXDC2P-NPIPB14P, PDXDC2P, ENSG00000290709, ENSG00000279123, AC138625.1, ATMIN, RN7SKP190, SNAI3, CTU2, VPS9D1, YWHAE, DPH1, BACC1, EIF5A, ENSG00000224647,
TMEM256, ENSG00000262481, CNTROB, VAMP2, PIK3R5, ARHGAP44, ARHGAP44-AS1, HS3ST3B1, MPRIP, ENSG00000274836, DRG2, ALKBH5, PRPSAP2, AC004702.1, ENSG00000226096, SLC46A1, RAB34, FLOT2, AC024267.6, EFCAB5, ZNF207, MIR632, CCT6B, ZNF830, LIG3,
NLE1, DHRS11, EPOP, ARL5C, IKZF3, MPP3, TMUB2, ASB16-AS1, RUNDC3A, HEXIM2-AS2, CRHR1, MAPT, AC040934.1, ZNF652, ZNF652-AS1, AC002401.1, ANKRD40CL, MIR8059, MMD, MKS1, LOC105371841, RNU1-108P, MIR21, ENSG00000241913, HEATR6,
PPM1D, PSMC5, FTSJ3, AC127029.2, SMURF2, AC134407.1, ENSG00000237854, ENSG00000291214, KCNJ2, ENSG00000266501, SDK2, RPL38, MIR3615, SUMO2, AC087749.2, ITGB4, RNF157-AS1, ENSG00000267624, PGS1, TEPSIN, NDUFAF8, ENSG00000279744, RAB40B, ENSG00000289945, USP14,
PTPRM, ENSG00000263627, LOC100533852, SNRPD1, RBBP8, AC090912.1, MIR4741, AQP4-AS1, TRAPPC8, AC009831.1, INO80C, ENSG00000267140, ENSG00000289891, COSMOC, RAB27B, MALT1, MALT1-AS1, SERPINB8, LOC105372165, RTTN, MBP, NFATC1, AC090360.1, RBFA, STK11,
FAM174C, PWWP3A, MKNK2, JSRP1, GADD45B, DOHH, MPND, MIR7-3HG, MIR7-3, TINCR, NDUFA11, VMAC, ENSG00000267314, ENSG00000267740, MLLT1, CD320, ENSG00000167774, RPS28, NDUFA7, MUC16, AC020931.1, DNMT1, ICAM4-AS1, CDC37, MIR1181,
ILF3-DT, ZNF563, FBXW9, TRIR, MIR5695, FARSA, BRME1, CC2D1A, IL27RA, AC022098.2, OR7C1, OR7A5, USHBP1, COLGALT1, RAB3A, LSM4, MIR3189, UBA52, CRLF1, KLHL26, RN7SL70P, TSSK6, NDUFA13, ENSG00000258674, ZNF101,
ZNF253, ZNF91, ENSG00000267714, CHST8, PDCD2L, UBA2, LOC124904695, SDHAF1, CAPNS1, ZNF790-AS1, RPS16, ZNF574, ENSG00000289115, AC008622.2, LOC124904731, KPTN, ENSG00000268061, AC011466.1, ODAD1, NUCB1-AS1, BAX, DKKL1, IL4I1, ATF5, NUP62,
VRK3, ZNF473, ZNF473CR, ZNF473-AS1, KLKP1, KLK13, CTU1, ZNF525, LENG1, TMEM238, SBK3, ZNF784, ZNF444, ENSG00000267145, ZNF548, ENSG00000269533, ZNF773, ZNF586, TRIM28, CHMP2A, AC144450.1, COLEC11, LOC105373418, ODC1, PDIA6,
SLC66A3, AC106875.2, MYCN, MIR4757, MATN3, PFN4, ENSG00000229593, ENSG00000286707, KHK, PPM1G, FOSL2, WDR43, ENSG00000119812, CRIM1-DT, NDUFAF7, CEBPZ, ENSG00000285925, EML4, EML4-AS1, PPM1B, ENSG00000273106, ENSG00000285542, ENSG00000276670, AC009236.2, EPAS1,
PIGF, CRIPT, MCFD2, ENSG00000233723, SANBR, ENSG00000228872, PROKR1, GFPT1, SPR, ENSG00000257800, WDR54, ENSG00000159239, SUCLG1, ENSG00000289076, KCMF1, RN7SL575P, ENSG00000288960, SNRNP200, RNF149, LINC01102, RPL10P5, ACTR3, ACTR3-AS1, EPB41L5, ERCC3,
AC068282.1, ENSG00000230992, HNMT, LRP1B, RND3, KCNJ3, ENSG00000230918, B3GALT1, AC073050.1, PPIG, HAT1, LINC01960, ENSG00000279884, SESTD1, ENSG00000260742, FAM171B, INPP1, AC006460.2, ENSG00000288900, LOC729254, CAVIN2, RN7SL717P, TYW5, MAIP1, CASP10,
AC069148.1, UNC80, TTLL4, CRYBA2, RETREG2, ABCB6, CHPF, COL4A4, COL4A3, SLC19A3, MIR4777, MIR1244-1, COPS9, CAPN10, CAPN10-DT, UICLM, ENSG00000215023, CSNK2A1, IDH3B, ENSG00000228293, EBF4, ANKEF1, SNAP25-AS1, SLX4IP, ISM1,
SMIM26, ENSG00000284776, REM1, POFUT1, PLAGL2, DNMT3B, XPOTP1, ENSG00000279253, MTCL2, SNHG17, TOX2, STK4, STK4-DT, SLPI, UBE2C, AL008726.1, ENSG00000289848, CYP24A1, RAB22A, PHACTR3, ENSG00000273812, ENSG00000289634, SOX18, PCMTD2, ABCC13,
ENSG00000228600, MAP3K7CL, EVA1C, GART, SON, SLC5A3, MRPS6, ENSG00000272657, ENSG00000288711, LINC01426, SIM2, AF064860.2, ENSG00000227702, POFUT2, ENSG00000223768, ENSG00000273796, SPATC1L, ENSG00000228404, ENSG00000283023, ENSG00000260924, ENSG00000289481, ZNF74, SNAP29, PI4KA, ENSG00000224086,
ENSG00000248409, GRK3, GRK3-AS1, SF3A1, CCDC157, ENSG00000254835, ENSG00000213888, ACO2P1, Z82244.2, ENSG00000231467, ENSG00000286144, SNORD43, ENSG00000261202, RTL6, NUP50, KIAA0930, ATXN10, ENSG00000197182, LINC02925, ADM2, MAPK8IP2, ARL8B, SSUH2, SRGAP3, PRRT3-AS1,
SLC6A1, HDAC11, HDAC11-AS1, ENSG00000228242, ENSG00000290044, RBSN, ENSG00000289750, LINC01985, FBXL2, LOC124909362, EXOG, ANO10, KIAA1143, KIF15, TMEM158, LIMD1, LRRC2, PFKFB4, ENSG00000228350, MIR425, APEH, HEMK1, TEX264, LOC124906237, ACY1,
DUSP7, GLYCTK, GNL3, PBRM1, SLMAP, RPP14, HTD2, ADAMTS9, ROBO1, TPTE2P7, TRMT10C, ZBTB11, ZBTB11-AS1, SIDT1, RPL10P7, GPR156, STXBP5L, AC072026.2, EAF2, IQCB1, LOC107984000, PARP14, HSPBAP1, ADCY5, ACAD9-DT,
ENSG00000289351, AC097105.1, NPHP3, NPHP3-AS1, NPHP3-ACAD11, TM4SF4, ERICH6, ERICH6-AS1, MME, SLC66A1LP, SPTSSB, ZBBX, DNAJC19, SOX2-OT, THPO, EHHADH, MUC20, SDHAP4, CTBP1-AS, ASPNAT, AL121796.1, AC097382.3, HS3ST1, CC2D2A, QDPR,
ADGRA3, PI4K2B, LIAS, RPL9, UBE2K, UBA6, UBA6-DT, ENSG00000251685, ENSG00000249956, ATOH1, TSPAN5, ENSG00000260641, NFKB1, AF213884.3, ENSG00000224207, HADH, GAR1, GAR1-DT, PDE5A, EXOSC9, AC108052.1, LOC124900883, SLC10A7, ENSG00000288998, RNA5SP165,
PPID, NPY1R, NPY5R, ENSG00000253013, TERT, ENSG00000188002, SDHAP3, ENSG00000249116, ENSG00000279450, ENSG00000259786, PTGER4, ENSG00000289540, EMB, ITGA2-AS1, SNX18, ZSWIM6, RNF180, ADAMTS6, ENSG00000248846, TILRLS, AC010273.2, CCNB1, ENSG00000215006, TMEM171, ENSG00000249149,
FOXD1, PDE8B, MTX3, ARSK, SKIC3, PAM, CAMK4, KCNN2, PGGT1B, AC008494.3, SEMA6A-AS2, PRDM6, PRDM6-AS1, CEP120, ENSG00000250602, ALDH7A1, LYRM7, AC008667.1, AC008438.2, HARS2, HARS1, VTRNA1-1, ENSG00000292256, ENSG00000278901, ENSG00000288892,
GNPDA1, PCYOX1L, ENSG00000241907, TCOF1, SAP30L, ENSG00000249738, ENSG00000247699, NPM1, ENSG00000248996, FAM193B, CLK4, MRNIP, MRNIP-DT, TRIM7, RACK1, MYLK4, RIOK1, CAGE1, TMEM170B, JARID2-AS1, RBM24, ENSG00000287559, ENSG00000288812, NUP153, ENSG00000272269,
CDKAL1, H4C3, H2AC6, ENSG00000290009, ZKSCAN8, HLA-H, HLA-E, PSORS1C1, ABHD16A, VWA7, ENSG00000289829, EHMT2, PRRT1, AL645941.1, HSD17B8, DAXX, KIFC1, SYNGAP1, SRPK1, ENSG00000246982, RNF8, AL031778.1, PGC, XPO5, POLH,
TMEM63B, CRISP3, CRISP1, TMEM14A, ENSG00000146147, PHF3, SDHAF4, ENSG00000262803, KHDC1, CGAS, AL356776.2, SNHG5, AKIRIN2, PNRC1-DT, SRSF12, RRAGD, ENSG00000237027, ENSG00000260271, ENSG00000287683, PDSS2, OSTM1, ENSG00000287044, HDAC2, ZUP1, MCM9,
AL137009.1, HSF2, RNF217, HDDC2, HEY2, LAMA2, ARHGAP18, RNU4-18P, RPS12, TARID, LOC128092253, LOC124901408, PEX7, NMBR, ENSG00000217495, LTV1, FBXO30, EPM2A-DT, LOC124901426, GINM1, SYNE1, CNKSR3, LOC101928868, ENSG00000288520, AL355297.2,
LINC02901, MRPL18, TCP10L3, AL009178.3, PSMB1, ZNF316, AC004160.1, SNX13, ENSG00000279048, SPMIP4, HOXA4, WIPF3, ENSG00000287249, HERPUD2, HERPUD2-AS1, AC083864.1, TRGV11, TRGV7, VPS41, YAE1-DT, YAE1, RN7SL496P, DDX56, ZMIZ2, AC004870.4,
MRPS17, CCT6A, PSPH, GUSB, RABGEF1P1, RABGEF1, AC027644.3, RFC2, ENSG00000228829, ENSG00000290730, DMTF1, DMTF1-AS1, CDK14, PTP4A1P3, ANKIB1, KRIT1, ENSG00000285953, ENSG00000289027, AC007566.1, PEX1, RBM48, PPP1R9A, PON3, ENSG00000290101, CCZ1P1,
LAMTOR4, ENSG00000288976, EPO, MUC12-AS1, AC073517.1, ENSG00000239569, ENSG00000273571, LSM8, TSPAN12, METTL2B, TMEM209, SSMEM1, PLXNA4, ZC3HAV1L, UBN2, PARP12, SSBP1, WEE2-AS1, RN7SL72P, RNY1, GHET1, ZNF783, ACTR3C, SMARCD3, NUB1,
WDR86, LINC01287, RNF32, RNF32-DT, NOM1, MNX1, MSRA, AC034111.2, C8orf74, PDGFRL, ENSG00000270255, LOC124902062, BAG4, LSM1, GOLGA7, POLB, UBXN2B, MTFR1, AC022730.3, RN7SL203P, LACTB2, XKR9, ENSG00000285579, LOC102724858, AC013509.1,
FABP5, CA13, ENSG00000258256, TRIQK, RAD21, RAD21-AS1, MIR3610, ZHX2, ENSG00000237586, MIR1205, MIR1207, ASAP1, ENSG00000271959, ARC, LYNX1-SLURP2, MAFA, LOC100310756, AC067930.1, TIGD5, AC109322.2, SPATC1, ZNF34, ZNF517, AK3, AL353151.2,
CD274, LOC100130801, CCDC171, MIR31HG, ANKRD18B, RPP25L, LOC730098, AL162231.2, ENSG00000261215, ENSG00000288571, LOC105376034, SLC25A51, ENSG00000180071, PTAR1, GDA, GNA14, CEP78, ENSG00000289440, TLE4, NPAP1P4, GKAP1, LOC124900638, KIF27, GOLM1, LINC03062,
ENSG00000289031, ENSG00000271086, FRRS1L, PTPN3, PALM2AKAP2, PTGR1, GNG10, ENSG00000259953, SUSD1, SNX30-DT, TNC, MEGF9, CNTRL, AL359636.2, PDCL, ZBTB6, ENSG00000289285, EEIG1, TBC1D13, SPOUT1, ENSG00000179082, TOR1A, C9orf78, USP20, NUP214,
LHX3, NELFB, NRARP, PLCXD1, ENSG00000169093, ENSG00000223498, XK, AL592164.2, KDM6A, UXT, UXT-AS1, WDR13, FAM120C, EDA2R, NONO, ARMCX5, ARMCX5-GPRASP2, GNG5B, UBE2A, THOC2, ZNF280C, MAP7D3, LOC105373347, DKC1, VAMP7,
ENSG00000272438, ENSG00000231702, SCNN1D, MORN1, RER1, AL031848.2, HES2, MIR4252, H6PD, AC254633.1, AGMAT, SPEN-AS1, ENSG00000227959, CROCCP3, ENSG00000268869, RCC2, LOC124903871, CDC42, ENSG00000285752, FUCA1, SRSF10, NIPAL3, PAQR7, TRIM63, ZPLD2P,
NUDC, KDF1, TRNAU1AP, SDC3, PEF1, ENSG00000235790, AC114488.3, EIF3I, AL109945.1, ENSG00000278966, ZNF362, SFPQ, MRPS15, MEAF6, MFSD2A, PPT1, ENSG00000287587, ST3GAL3, DMAP1, TMEM69, CC2D1B, AL513218.2, CZIB, CZIB-DT, RNU7-95P,
GLIS1, USP24, PRKAA2, LINC02777, LINC00466, RAVER2, ENSG00000238139, ENSG00000288543, MIGA1, RNA5SP21, MCOLN2, ZNHIT6, CDC7, UBE2WP1, PLPPR5, LOC124904580, AC104506.1, CELSR2, PSRC1, AMIGO1, STRIP1, ST7L, PPM1J, ENSG00000261595, BCL2L15,
TRIM33, VANGL1, AL157904.1, SPAG17, LOC105378930, WARS2, WARS2-AS1, RNVU1-28, RNVU1-3, SF3B4, PLEKHO1, FLG-AS1, ILF2, PYGO2, ENSG00000271380, TRIM46, SEMA4A, NAXE, CRABP2, HDGF, LOC101928264, DEDD, UHMK1, ENSG00000230739, SUCO,
RASAL2-AS1, KIAA1614, CACNA1E, AL691515.2, BRINP3-DT, RIDAP1, LOC124900414, ARL8A, LGR6, ENSG00000228288, AC098934.4, ENSG00000285417, SRGAP2, G0S2, C1orf74, SNX25P1, AC096637.1, LPGAT1-AS1, ANGEL2, LYPLAL1, LYPLAL1-DT, BPNT1, RAB3GAP2, FBXO28, AL117348.1,
STUM, C1orf35, RNA5S12, NUP133, ENSG00000223635, ABCB10, LOC124904546, KCNK1, ENSG00000289305, TARBP1, ENSG00000258082, EDARADD, KIF26B-AS1, LINC00705, SFMBT2, CELF2, ENSG00000289266, DCLRE1C, MINDY3, TRDMT1, AL158211.3, ARMC3, ENSG00000277563, AL356113.1, MPP7,
MTPAP, AL359532.1, AL359546.1, ZNF37A, ENSG00000283930, ENSG00000290535, SEPTIN7P9, LINC00839, AL137026.3, LINC00845, ENSG00000234102, TSPAN15, UNC5B-AS1, AGAP5, NDST2, ENSG00000272916, ZNF503-AS1, AC010997.3, ENSG00000225652, KCNMA1, PPIF, AL603756.1, SNCG, HHEX, RBP4,
PDLIM1, TCTN3, PGAM1, ENTPD7, AL133353.1, PDZD7, SMARCE1P7, POLL, DPCD, NPM3, SUFU, ENSG00000272933, AL360182.2, RBM20, INPP5F, SEC23IP, ENSG00000288757, LINC02870, ZNF511, ECHS1, CYP2E1, BET1L, SIRT3, PSMD13, ASCL2,
ZNF195, AC127526.5, ART1, TAF10, MRPL17, SYT9-AS1, CASC23, DENND2B, ENSG00000255159, TMEM41B, AMPD3, BTBD10, PSMA1, PDE3B, SOX6, SERGEF, SAAL1, ENSG00000255254, HTATIP2, KIF18A, ENSG00000276530, ENSG00000246250, RN7SL652P, SSRP1, MED19,
TMX2, TMX2-CTNND1, CTNND1, LINC02739, AP003559.1, FTH1, AP003064.2, HNRNPUL2, HNRNPUL2-BSCL2, SPINDOC, OTUB1, ENSG00000288852, NUDT22, LOC102723878, SNX15, POLA2, ENSG00000285816, AP000944.6, GAL3ST3, PELI3, ACY3, KMT5B, AP000879.2, LOC124902815, RPS3,
SNORD15A, DGAT2, DGAT2-DT, TMEM126B, AP003128.1, RAB38, SMCO4, ENSG00000270578, FAM76B, JRKL, MMP1, ALG9, USP28, UBE4A, HINFP, UBASH3B, OR8G1, CCDC15, CCDC15-DT, TMEM218, ENSG00000260209, ENSG00000236616, ENSG00000289399, SLC6A12, RNU6-174P,
NOP2, MIR200C, C1S, AC018653.1, RPS20P28, FAM86FP, AC092745.5, LOC374443, ENSG00000290040, ARHGDIB, CMAS, IPO8, RNA5SP359, CPNE8, AC012038.1, TWF1, RNU6-834P, ENSG00000258284, AQP6, RACGAP1, ASIC1, COX14, SPRYD4, LRP1, SHMT2,
AC137834.2, ENSG00000257921, TAFA2, RASSF3-AS1, AC025262.4, LINC02454, AC073530.1, ATXN7L3B, ENSG00000257497, PPFIA2, AC079598.1, AC010201.1, LOC105369908, ANKS1B, AC079174.1, TMEM263-DT, LINC01498, SVOP, ENSG00000279630, USP30, UNG, KCTD10, UBE3B, NAA25, LOC124900329,
MED13L, NOS1, CIT, TMED2, ENSG00000247373, ATP6V0A2, SCARB1, AACS, ENSG00000255595, STX2, AC073578.2, AC117500.3, MMP17, ENSG00000278337, GJB6, UBL3, PDS5B, ENSG00000234535, RFC3, SCAND3P1, RLIMP1, LINC00330, GTF2F2, LRRC63, ITM2B,
TGDS, UGGT2, HS6ST3, RAP2A, AL442067.3, FARP1, UBAC2, UBAC2-AS1, ENSG00000203441, GGACT, ANKRD10, OSGEP, APEX1, EDDM3B, TRAV18, HAUS4, MIR4707, C14orf119, EMC9, RABGGTA, AL096870.6, AL096870.8, LINC02293, NPAS3, PSMA6,
INSM2, NKX2-8, ENSG00000286099, FKBP3, PYGL, ENSG00000258955, GPR137C, FERMT2, AL352979.4, LGALS3, ARMH4, PRKCH-AS1, ENSG00000258989, ENSG00000288928, SPTB, RAD51B, RN7SL706P, AC004825.2, YLPM1, FOS, ENSG00000289844, FLVCR2-AS1, ALKBH1, SLIRP, TSHR,
PTPN21, PSMC1, LINC02321, PPP4R4, AL356017.1, SCARNA13, TCL1B, ATG2B, SLC25A29, MIR300, MIR376A1, ENSG00000223403, ENSG00000258404, CINP, TECPR2, PPP1R13B, IGHV1-67, AC026495.2, AC023310.4, SNRPN, AVEN, ACTG1P15, LINC01852, ITPKA, CDAN1,
AC068724.1, CTDSPL2, AC051619.8, SLC30A4, SEMA6D, ENSG00000259712, MYO5A, CGNL1, AC037433.1, RORA, C2CD4A, LACTB, ENSG00000260007, AC027237.4, AC009269.3, LARP6, STOML1, STRA6, ENSG00000260103, AC012435.3, LINGO1-AS3, CHRNB4, AC012291.2, KLHL25, MIR548AP,
DET1, AEN, ENSG00000259441, ARPIN, ARPIN-AP3S2, ENSG00000259273, ENSG00000259702, IGF1R, AC019254.1, CHSY1, PCSK6, MRPL28, RPL23AP5, WFIKKN1, CRAMP1, AC009065.7, PDPK1, KREMEN2, AJ003147.1, DNASE1, UBALD1, SEPTIN12, DEXI, RRN3, ENSG00000260735,
MARF1, XYLT1, RNU4-46P, LDAF1, MOSMO, AC092119.3, SMG1P1, RRN3P3, ENSG00000291060, HS3ST2, LOC107984851, SCNN1B, NSMCE1-DT, GSG1L, ENSG00000278665, ENSG00000278725, ENSG00000288656, ENSG00000289755, ENSG00000289756, ATP2A1, ATP2A1-AS1, QPRT, ENSG00000238045, TMEM219, YPEL3,
YPEL3-DT, GDPD3, SGF29P2, ZNF764, BCL7C, MIR762, ENSG00000280160, PYCARD-AS1, AC074050.3, ENSG00000260724, CYLD, MIR3181, RPGRIP1L, POLR2C, CCDC102A, CFAP20, ENSG00000260927, SLC38A7, CMTM3, DYNC1LI2, DYNC1LI2-DT, RRAD, CBFB, ZDHHC1, TANGO6,
SNTB2, NOB1, DDX19A, DDX19A-DT, VAC14, AC010547.2, AC009127.1, FA2H, ENSG00000261458, AC009163.1, AC079414.3, ENSG00000260213, HSDL1, DNAAF1, ATP2C2, CRISPLD2, AC092377.1, MTHFSD, FLJ30679, SLC7A5, IL17C, CDT1, ACSF3, ZNF778-DT, ZNF778,
MC1R, TLCD3A, GEMIN4, DBIL5P, MYO1C, RPA1, SMYD4, ANKFY1, MYBBP1A, ARRB2, ENSG00000262678, AC004771.3, ZNF594, FXR2, AURKB, RANGRF, PIK3R5-DT, AC118755.1, CDRT8, TRIM16, ZNF287, ENSG00000262681, ENSG00000289453, LOC124900393, ENSG00000266190,
TAOK1, AC068025.1, MIR4523, RNF135, RHOT1, LNCMB1, MYO1D, MYO1D-DT, AC022916.1, PIP4K2B, FBXL20, AC005288.1, MED24, FKBP10, NBR2, LINC00910, CCDC43, DBF4B, ENSG00000262539, AC068234.3, LRRC46, MRPL10, SCRN2, HOXB5, HOXB7,
FLJ40194, TOB1-AS1, NME1-NME2, NME1, TRIM25, AC015912.3, DYNLL2, DYNLL2-DT, ENSG00000267416, ENSG00000213228, ENSG00000279713, MAP3K3, LOC124904048, MIR635, SOX9, LINC02003, MRPL58, NT5C, ENSG00000279035, AC087289.5, CDK3, RHBDF2, AC005837.4, AC111170.1, CANT1,
ENGASE, CBX8, PDE6G, SLC25A10, GCGR, TBCD, EMILIN2, ENSG00000289061, GACAT2, AP001033.3, AP005432.1, VAPA, AP006261.1, LINC01444, ROCK1, ABHD3, AC110603.1, MAPRE2, MOCOS, AC091151.5, SIGLEC15, ENSG00000286583, ENSG00000267322, CFAP53, SMAD4,
ENSG00000289868, MEX3C, ATP8B1, ZCCHC2, LOC105372180, LINC01910, AC012101.1, ENSG00000266844, CDC34, POLRMT, AC004449.1, GPX4, SPPL2B, LSM7, RNU6-993P, GNA11, MFSD12, AC005786.2, MAP2K2, MYDGF, CATSPERD, ALKBH7, SLC25A23, ENSG00000268614, ENSG00000267082,
TSPAN16, RGL3, ELOF1, ZNF69, GET3, DNASE2, AC020934.2, TRMT1, MRI1, TECR, ADGRE3, ZNF333, LOC124904643, AKAP8L, CYP4F8, AC093072.1, FAM32A, AP1M1, AC020911.3, CHERP, AC008764.6, SIN3B, AC005759.1, SUGP2, ARMC6,
ENSG00000275540, ZNF675, ZNF726, ENSG00000267245, HSPB6, ALKBH6, ENSG00000248101, LOC101927572, ZFP82, ZNF567, ENSG00000225975, ENSG00000267375, MRPS12, SAMD4B, EID2B, AC011500.3, FBL, AKT2, NUMBL, CEACAM5, ERF, CXCL17, AC006213.2, ENSG00000267191, ZNF180,
CLASRP, PPP1R37, ERCC2, MYPOP, AC007193.1, CALM3, ENSG00000279161, SAE1, DHDH, TRPM4, RCN3, ENSG00000289950, SNORD88A, SNORD88B, KLK9, ENSG00000269741, SIGLECL1, ENSG00000267905, AC008750.5, ENSG00000238150, CNOT3, RPS9, AC245052.1, LENG8-AS1, HSPBP1,
ZNF579, ZNF580, AC008735.1, ZNF667-AS1, ZNF667, ZNF329, ZNF497, ENSG00000268230, ENSG00000269054, SLC27A5, EIPR1, RPS7, LOC124907726, CMPK2, ENSG00000257135, AC099344.2, RHOB, ENSG00000290108, ENSG00000224361, ABHD1, SULT6B1, CEBPZOS, PRKD3, PRKD3-DT, ENSG00000290100,
DHX57, MORN2, THUMPD2, PLEKHH2, AC073283.2, MSH2, EFEMP1, VPS54, ENSG00000288986, LINC01797, TIA1, SNRPG, EMX1, DGUOK, HK2-DT, TMSB10, TGOLN2, ENSG00000290110, RNF181, ENSG00000288858, RMND5A, ENSG00000266931, ANAPC1P2, CNNM4, LOC124900516,
CHST10, CREG2, ENSG00000281162, MIR4772, ENSG00000256637, RANBP2, ZC3H8, TTL, TSN, AC010976.1, RAB6C, NOC2LP1, GPR148, CDRT15P3, ACVR2A, ARL5A, FMNL2, TANC1, BAZ2B, DPP4, ENSG00000231550, METTL5, UBR3, ENSG00000232788, MAP3K20,
LOC100289479, GPR155, HOXD11, HOXD8, MTX2, ENSG00000234595, FSIP2, ENSG00000226747, AKAP19, MFSD6, AC005540.1, LINC01790, ENSG00000227946, PTH2R, ACADL, ERBB4, ARPC2, RPL19P5, TMEM198, SGPP2, AC097713.3, ESPNL, PER2, MIR4440, RNPEPL1,
C20orf202, FKBP1A, ENSG00000274322, MIR6869, PDYN-AS1, PRNP, CRLS1, MCM8-AS1, BMP2, SNRPB2, AL034428.1, DZANK1, POLR3F, RNU1-23P, ENSG00000279322, RNA5SP528, MIR3193, ENSG00000286311, NOL4L-DT, ACSS2, EDEM2, ERGIC3, PHF20, SNHG11, SACK1D,
L3MBTL1, TTPAL, YWHAB, AL008725.1, TOMM34, PIGT, SLC2A10, ENSG00000289895, ENSG00000224565, AL357558.3, PEDS1-UBE2V1, PEDS1, PARD6B, ADNP, ENSG00000236352, MC3R, RBM38, CIMIP1, LSM14B, MRGBP, LINC01056, BIRC7, ARFGAP1, GMEB2, ZNF512B,
AP003900.1, ENSG00000288555, CYCSP42, HEMK2, ENSG00000234509, HUNK, DSCR9, MIR6508, B3GALT5, UMODL1, AP001625.2, TMEM97P1, RRP1, PFKL, SLX9, LINC01547, LOC101928796, ATP6V1E1, MICAL3, MED15, UBE2L3, AP000553.3, KIAA1671-AS1, CRYBB2P1, ENSG00000226912,
MIATNB, MTMR3, AC003681.1, MORC2, TUG1, RBFOX2, PDXP-DT, GCAT, EIF3L, POLR2F, C22orf23, POLR2F-AS1, ENSG00000228620, GTPBP1, AL022318.1, ZC3H7B, TCF20, LINC01315, ARFGAP3, TTLL1, TSPO, MIR1249, PPARA, ALG12, CRELD2,
SELENOO, KLHDC7B, CHKB, CHKB-DT, EGOT, MIR4790, ENSG00000214041, BRK1, TAMM41, ENSG00000249786, HACL1, AC090945.1, CMTM8, AC097639.1, PLCD1, SCN5A, EIF1B, ENTPD3-AS1, KLHL40, AC099782.2, ENSG00000288703, LTF, TMIE, LAMB2, KLHDC8B,
RNF123, MST1, TUSC2, TWF2-DT, NT5DC2, CACNA2D3, CCDC66, PSMD6, PRICKLE2, UBA3, LOC105377155, LOC124909396, ENSG00000291222, CHMP2B, EPHA6, AC026100.1, ST3GAL6, ENSG00000242242, BOC, CFAP91, ENSG00000285585, ILDR1, WDR5B, ENSG00000242531, WDR5B-DT,
TXNRD3, ENSG00000288769, ENSG00000243022, ENSG00000290241, ARMC8, ENSG00000288585, LRRC78P, CHST2, PLSCR4, GYG1, ENSG00000182000, TRIM59, TRIM59-IFT80, AC112770.1, NLGN1, LINC00501, TTC14, TTC14-DT, ENSG00000289435, AC012081.1, CAMK2N2, ENSG00000289500, MIR5588, MAP3K13, SST,
P3H2, P3H2-AS1, CLDN1, PLAAT1, AC080129.1, LINC02037, APOD, ENSG00000289747, ENSG00000226435, ENSG00000291192, PIGG, MRFAP1, KIAA0232, PSAPL1, FAM86KP, ENSG00000287778, RAB28, TAPT1, TAPT1-AS1, LAP3, PACRGL, SEPSECS, ENSG00000281501, ENSG00000288940, PCDH7,
FAM114A1, MIR574, KLHL5, REST, AC009570.1, MOB1B, MOB1B-AS1, SDAD1, ENSG00000239793, PAQR3, ENSG00000249307, RNU6-774P, KLHL8, AC097520.2, CENPE, ELOVL6, PITX2, TRAM1L1, GTF2IP12, ENSG00000291203, FAT4, AC107463.1, RNF150, ENSG00000245112, ANAPC10,
ABCE1, ENSG00000285713, AC080078.1, TMEM154, RNU6-1196P, NAF1, FAM218A, NEK1, HPGD, ENSG00000251584, IRF2-DT, AC099343.4, CCDC127, EXOC3, ENSG00000221990, ENSG00000279908, LPCAT1, ENSG00000186493, MED10, ENSG00000287031, TRIO, TAF11L3, MIR4279, AC008964.1, C5orf34,
AC114956.1, PARP8, NDUFS4, GPX8, AC008937.1, ACTBL2, IPO11, ENSG00000271714, F2RL1, XRCC4, ENSG00000248170, GPR150, EFNA5, PJA2, SRP19, DCP2, TICAM2, COMMD10, ENSG00000271918, CSNK1G3, ENSG00000288766, SLC12A2, SLC12A2-DT, ENSG00000250329, CDC42SE2,
ACSL6, SMIM32, SIL1, PFDN1, EIF4EBP3, VTRNA1-3, RNF14, KCTD16, AFAP1L1, ENSG00000253618, SYNPO-AS2, ENSG00000250309, CCDC69, SAP30L-AS1, THG1L, AC025437.4, TTC1, CCNJL, ENSG00000248222, ENSG00000279752, SPDL1, UBTD2, RPL26L1, RPL26L1-AS1, ENSG00000250256,
TSPAN17, ENSG00000272459, N4BP3, RMND5B, ZNF354C, AL445309.1, ECI2, ECI2-DT, AL158817.1, BLOC1S5, BLOC1S5-TXNDC5, ENSG00000145979, ENSG00000289257, ATXN1, DEK, ENSG00000218976, H3C2, H2BC5, ENSG00000289117, H4C4, H1-3, ENSG00000287966, H2BC12, SCAND3, ENSG00000270896,
RNF39, C6orf136, NFKBIL1, LSM2, ENSG00000289100, ILRUN, ILRUN-AS1, TEAD3, BRPF3, MDGA1, RNA5SP207, YIPF3, AL157371.1, LINC02537, LOC124901321, CENPQ, MMUT, LOC730101, GSTA3, ENSG00000231441, BEND6, FAM135A, FAM135A-AS1, ENSG00000220240, HTR1E,
PM20D2, PM20D2-AS1, UFL1, USP45, AL356859.1, BEND3, SMPD2, PPIL6, ZBTB24, ZBTB24-DT, SLC16A10, SLC60A2, SLC60A2-DT, ENSG00000289925, LINC02534, ENSG00000217330, ENSG00000218180, NCOA7-AS1, VNN3P, LOC102723690, ENSG00000217612, UST, AL450344.1, MTRF1L, TFB1M,
NOX3, LOC115308161, AL117344.2, IGF2R, AGPAT4, ENSG00000270419, QKI, AL121935.2, ERMARD, DYNLT2, PDCD2, FAM20C, MICALL2, MAD1L1, AC092171.4, ENSG00000271253, IL6-AS1, PALS2, GSDME, NFE2L3, SNX10-AS1, ENSG00000214869, ENSG00000274396, ENSG00000274864, ENSG00000276771,
ENSG00000277694, ENSG00000253552, AC005162.2, AC008080.3, ELMO1, EPDR1, ENSG00000225992, MRPL32, ENSG00000256646, POLM, SEPTIN7P2, ENSG00000291208, AC011228.2, ENSG00000280890, ZNF138, AC073210.3, ENSG00000272693, GTF2IRD2B, FGL2, ENSG00000226230, CROT, STEAP1, NIPA2P1, HEPACAM2, BRI3,
SMURF1, ZNF789, ZBED8L, ZSCAN25, TSC22D4, MOSPD3, EPHB4, SLC12A9, SLC12A9-AS1, VGF, SH2B2, CDHR3, IMMP2L, SMIM30, ENSG00000289630, WASL, WASL-DT, COPG2, AC234644.2, AGBL3, LOC124900246, PRSS2, ENSG00000279223, ZNF767P, AOC1,
FASTK, ACTR3B, ENSG00000289146, LOC105375587, EN2, EN2-DT, ENSG00000243479, LOC105375610, LINC03022, AC104964.2, PPP3CC, TNFRSF10C, DOCK5, DPYSL2, ESCO2, FBXO16, BUD31P1, SFRP1, GINS4, ENSG00000289514, SLC20A2, SMIM19, LINC00293, ENSG00000286878, OPRK1,
LYN, ARMC1, PREX2, C8orf34, C8orf34-AS1, LINC01592, SLCO5A1, SLCO5A1-AS1, RNU1-101P, AC111149.2, UBE2W, ENSG00000258677, ENSG00000286113, IL7, ENSG00000285744, HEY1, AC100801.1, MIOXP1, ENSG00000253553, NECAB1, RAD54B, AC068189.1, CPQ, AP003472.2, ZFPM2,
TAF2, AP005717.2, ENSG00000272502, NTAQ1, RN7SKP155, LINC00861, DNAAF11, PHF20L1, ENSG00000289411, ENSG00000253196, LRRC24, AL449043.1, RPL12P25, GLIS3, ENSG00000228322, TUBB8P1, CDKN2A, CAAP1, NDUFB6, AQP3, UNC13B, RECK, GLIPR2, ZCCHC7, SDR42E1P2,
PABIR1, ENTREP1, ENSG00000202217, RFK, IDNK, CTSL, MIR4289, LINC01508, ENSG00000291169, LOC101927993, MIR548AU, ZNF367, ZNF510, TMOD1, ANP32B, AL354726.1, MSANTD3, SMC2, ALAD, AMBP, C5, LHX6, AL359636.1, NEK6, RALGPS1,
ENSG00000234705, ASS1, FAM78A, RAPGEF1, TTF1, KCNT1, EGFL7, SNORA17A, ENSG00000281808, DPH7, EHMT1, MT-ND5, MT-TH, MT-TS2, MT-TL2, GTPBP6, ANOS1, MSL3, CTPS2, REPS2, SCML2, RPS6KA3, PHEX, PRDX4, ACOT9,
ZFX, ZFX-AS1, POLA1, TSPAN7, BCOR, MED14, ENSG00000234636, MAOB, RBM3, AC115618.1, HDAC6, GPKOW, MAGIX, USP27X-DT, USP27X, AMER1, BMI1P1, ZMYM3, PHKA1, RLIM, NXF4, FAM199X, PLS3-AS1, MEMO1P4, OCRL,
ZDHHC9, BCORL1, CCDC160, HPRT1, RNU6-616P, RTL8B, ENSG00000274024, ENSG00000241489, MIR452, TREX2, BCAP31, HCFC1, AC245140.2, G6PD, FAM41C, LINC02593, TTLL10, MIB2, HES5, TNFRSF14, ENSG00000238164, EXOSC10, ENSG00000230337, FBXO6, SPEN,
EPHA2, MIR3972, IFFO2, EIF4G3, ALPL, LUZP1, PITHD1, ENSG00000284657, CRYBG2, GPATCH3, MAP3K6, CHMP1AP1, PTAFR, AL353622.2, SNHG3, PTPRU, TMEM234, RNF19B, GJB3, AGO3, COL8A2, FHL3, UTP11, MYCL, ENSG00000228477,
KCNQ4, SLFNL1-AS1, RIMKLA, P3H1, C1orf50, ENSG00000283580, ERMAP, SVBP, ATP6V0CP4, EBNA1BP2, CFAP57, MIR6733, TMEM125, C1orf210, B4GALT2, HPDL, TSPAN1, MOB3C, TUT4, LINC01755, DAB1, ENSG00000116652, SLC35D1, AL353771.1, LRRIQ3,
FPGT, FPGT-TNNI3K, RPL7P10, BCL10, ENSG00000223653, PKN2, LOC128092251, LRRC8C, ENSG00000271949, RN7SL653P, DNTTIP2, TLCD4-RWDD3, PLPPR5-AS1, SLC71A1, ENSG00000288826, TRMT13, SASS6, NTNG1, STXBP3, CYB561D1, AMPD2, CSF1, LRIF1, LOC101928718, CTTNBP2NL,
ENSG00000224167, AL591742.2, NRAS, LOC105378933, AL139420.2, NBPF15, AC245014.1, ENSG00000244619, LIX1L, AC243547.2, PDE4DIP, ENSG00000286185, NOTCH2NLC, H2BC18, MRPL9, LOC100131107, RPTN, CRCT1, S100A8, CHTOP, ENSG00000271853, AL162258.2, CFAP141, HAX1, KCNN3,
EFNA3, HCN3, GON4L, RHBG, ARHGEF11, SNHG28, LOC124904434, COPA, NCSTN, ILDR2, CD247, Z99943.1, ENSG00000250762, F5, TEX35, LOC101928866, C1orf220, ENSG00000270711, LAMC2, RGS2, LOC105371672, CFHR3, SHISA4, SYT2, ENSG00000226330,
LOC124900453, LEMD1, SLC60A1, SLC45A3, RUMY1, MAPKAPK2, ENSG00000271680, C1orf116, CR2, LPGAT1, BATF3, VASH2, RPS6KC1, GPATCH2, AIDA, CCDC185, NVL, LOC102723834, RPS18P3, ZNF678, ENSG00000251508, LINC02961, SNORA14B, AKT3, ZNF496-DT,
MANCR, TAF3, ECHDC3, PROSER2, RNU6ATAC39P, ITGA8, NSUN6, ENSG00000238246, ENSG00000282996, LOC124902571, JCAD, RASGEF1A, RBP3, TIMM23B-AGAP6, TIMM23B, PARG, ENSG00000226200, ZWINT, BICC1, TACR2, EIF4EBP2, ADAMTS14, UNC5B, CDH23-AS1, MCU,
DLG5, AL096706.1, RNU1-65P, ENSG00000235150, IFIT3, CEP55, FFAR4, LGI1, NOC3L, ENTPD1, SLIT1, LOC112268065, HPS1, HPS1-AS1, ENSG00000289758, CNNM1, CHUK, ENSG00000227492, HPS6, XPNPEP1, ADRA2A, LOC101927692, FHIP2A, ATRNL1, LOC107984273,
ENO4, DENND10, FGFR2, LINC02641, AL592071.1, ADAM8, ZNF511-PRAP1, FUOM, ENSG00000254536, RASSF7, LMNTD2, ENSG00000230080, AC051649.1, KRT8P41, DENND5A, RPL21P97, AC011092.3, ZBED5, ZBED5-AS1, ENSG00000254680, LINC02683, CALCP, ENSG00000254789, ENSG00000290957, SLC17A6,
SLC17A6-DT, ENSG00000254819, RCN1, DEPDC7, CAT, AC044839.2, MAPK8IP1, FREY1, CREB3L1, KF459542.1, PTPRJ, AP000781.1, FAM111A-DT, LOC100422399, PATL1, RAB3IL1, AP003064.1, EEF1G, ENSG00000289562, TUT1, ENSG00000255508, TMEM223, ENSG00000289058, ENSG00000270775, CDCA5,
ZFPL1, MRPL49, FAU, AP000769.2, MAP3K11, MIR4690, OVOL1-AS1, B4GAT1-DT, CTSF, LRFN4, C11orf86, GRK2, PTPRCAP, CORO1B, ENPP7P7, GAL, ENSG00000284625, AP003498.2, NUMA1-AS1, PAAF1, TSKU, KCTD14, ENSG00000254699, AP003059.1, PRSS23,
ENSG00000261645, CEP295, ENDOD1, PGR, ENSG00000282728, KBTBD3, GUCY1A2, ELMOD1, DDX10, SIK2, APOA5, TTC36, RPS25, TRAPPC4, ENSG00000283704, ENSG00000254892, OAF, CRTAM, ZNF202, ENSG00000290080, MSANTD2, MSANTD2-AS1, ENSG00000289631, ENSG00000255358, ENSG00000256417
